Factor: CHD4 (chromodomain helicase DNA binding protein 4)
Organism: Homo sapiens
Source: GTRD 20.06 (part 2 of 4)
Method: at least one ChIP-seq meta-cluster of the factor in the promoter, -1000 to +100 bp from the transcription start site

Bound genes, continued:
CRYGN, ENSG00000250933, ENSG00000214900, CWF19L2, IMP3, SBNO1-AS1, EIF3E, MRPL39, IGSF3, GDI2, CDH15, MRAS, TOGARAM2, PITPNA, VPS36, SFPQ, ENSG00000258011, TBCCD1, LEAP2, TRIM47, SRBD1, FOXS1, ENSG00000226853, GCLC, P2RX6,
FOXD3-AS1, AC005394.1, RALGAPA1, AC016831.1, LOC730668, RNY1P16, MIPOL1, AC099524.1, MUC1, SMC1B, AC003982.1, ADCY6, HAT1, KMT5C, ATP23, PPP6R3, ZSCAN5A-AS1, CIMAP1D, NMRAL2P, LRRC27, ABHD4, CSTPP1, C2orf92, ENSG00000260729, AL450468.1,
MIR4710, FAM32A, NIBAN3, SEMA6C, EPHA2, AC005520.5, SMU1, ENSG00000142539, HIRIP3, LY9, RAC1, AMOT, ENSG00000253603, SETD2, RAP2C, C14orf93, GRAMD1C, DLG1, YPEL1, HMGCS2, ZNF605, SMPD4BP, NUCB1-AS1, GCNT1, B4GALT7,
GREB1, RAB35-AS1, TBC1D31, DTWD2, UBQLN1-AS1, LRRC47, HMGB1, MDM2, TK2, POP7, ENSG00000233858, LINC01558, MFSD12, EARS2, ENSG00000273179, ENSG00000237528, RBBP5, RBM17, OFD1, PRRT3, LINC01569, ENSG00000257730, AC026471.5, MAPK13, TBP,
HIPK1, ENSG00000269139, VPS37D, ENSG00000259171, STAT1, BHLHE40-AS1, RNF126, RARB, ZC3H18, C3orf38, LOC124904812, POLL, PRLR, AC098479.1, ADCK2, ENSG00000253817, ENSG00000226944, MISO1, MAP2K6, MXI1, OSBPL10, SLC38A9, MEPCE, NHSL3, ZNF785,
ELOVL2-AS1, CDK2AP1, PPHLN1, HSD52, CTSF, APBB2, AC087463.2, MAPRE1, NT5C2, BMF, ENSG00000234928, NEU1, AC067852.3, ATOSB, PSMD9, THSD4, CCT6A, SLC27A5, LOC730098, TAB1, LRRC8D, ENSG00000257359, CDH4-AS1, PRKRA, GNA15-DT,
KIAA0930, ENSG00000259164, PCNA, ENSG00000186301, MACC1, ATL1, GSDME, RPS19, ENSG00000279253, BUB1, HLA-L, EIF3D, USP39, ENSG00000224647, GRPR, SLC38A7, A3GALT2, ZNF689, EFNA2, H2AC21, IFNAR1, UCP3, ATP6V0B, SUDS3, ENSG00000169093,
NQO2, GPSM2, DNTTIP1, LOC100533997, NOTCH4, MPDU1, MYBPC1, SMO, MLST8, RMC1, CHI3L1, HMGXB3, RADIL, RN7SL752P, TAF5L, RRAGD, SCAF8, EGLN2, SCIN, TAS1R1, HSPE1P28, RN7SL846P, LPGAT1, TOP1, KSR2,
EPHB4, CHN2, AC023813.1, UGCG, DERL1, POM121, NACC2, SLC43A1, SPAG8, IST1, SPMIP8, IFNLR1, UBN2, SLC60A2-DT, ENSG00000253590, HDIP1, NORAD, CCDC12, PARP10, TMEM259, DMAC2, TNRC6A, MIR4425, GTF2F1, AL033504.1,
ITGA6, AC112484.3, HDAC5, PRKAG1, COX7A2L, SNN, ZDHHC17, RABL6, C17orf75, SEC62, TMEM277P, HIGD1C, ENSG00000264881, RUSC1-AS1, ENSG00000270761, LURAP1, RELCH, CANX, SH3GL1, ENSG00000225914, POLG, SAMD4B, LINC00615, ENSG00000283332, DIO1,
CT66, ZNF236, EFNB3, CD70, KRT73-AS1, ZNF786, AFDN, CYB561A3, UPP1, MT-TV, ENSG00000226683, FUT6, KCNQ2, UBE2J2, NUP43, FAM220A, ACSL3, RPS15A, ENSG00000279388, INO80B-WBP1, NGDN, PRLHR, RNU7-20P, NCOA3, AC068831.6,
DOCK11, SMARCE1, PURA, RPS6KA1, TNFRSF4, GAS5, RNASEH2C, PEAK3, WIZ, RPS6KA4, ZFPM1-AS1, ZNF655, CASKIN2, ZNF609, MT-ND1, NPRL3, FKBP5, NECAP2, KLHDC3, MAPRE2, SEPSECS, RBM43, ZNF737, TIGD7, EFHD2,
AP005264.1, ENSG00000279119, MYH9, AKNA, TTC39C, SMTN, SSPOP, C1GALT1, CCL24, RSPH14, IPPK, HACD3, EIF4E3, IREB2, ENSG00000263293, STING1, CDKN2C, SLC39A13-AS1, GHRH, LINC00910, RNU5F-1, NAPRT, SPIDR, C1orf50-AS1, WEE2P1,
PUS7, ENSG00000163156, RPL27A, ABHD17A, GCC2, FOXO1, ZNF582-DT, SOCS2-AS1, MYO5B, ENSG00000229294, PSMG2, MYCBPAP, OSBPL7, ENSG00000283563, ENSG00000259843, MIR9-1HG, C2orf42, CDK12, PPP1R9B, ENSG00000278952, CZIB-DT, JSRP1, LSG1, ENSG00000237585, HBQ1,
PSMA4, VAV1, S100A2, STX10, CEP19, RASAL2-AS1, RNF34, THAP6, NFKBID, AMZ1, ENSG00000215878, RAC2, LRP8, ZNF865, SUGCT, RNF121, POLQ, FZD5, LZTS2, ENSG00000261471, PPP2R3B, MTMR9, SPINK2, IGLVI-68, SCML1,
GPAT4, ZNF280D, HNRNPF, ENSG00000253266, BBS1, AC007493.2, TPR, CD3D, NDST1, USP42, MIR4519, CUEDC1, CDK10, DLX1, ANKRD13C-DT, MEN1, RNU6-546P, MARCKSL1, TM4SF19-AS1, CLDN4, ZDHHC13, HSPB1, RNU4ATAC2P, NUCKS1, AMPD2,
KRR1, MAG, AC254633.1, AL354919.2, NEAT1, ENSG00000243853, LRRC45, FRS3, LRRC20, SELENOF, LOC105372705, SPTBN5, NDUFAF1, JMJD1C-AS1, LINC01144, ENSG00000213174, ENSG00000258384, NUDT1, NUDCD1, SNORD2, SUCLG1, COL18A1, AGRN, ENSG00000233720, UNC5B-AS1,
CTNND1, AL009181.1, AC010504.1, DDX19B, KHDRBS3, COX11, ZBTB7B, SMIM15, USP47, SOX5, IL1R1, COL10A1, DDN, FAM13C, H4C8, SRCIN1, ZYX, RMND1, PRDX6-AS1, ENSG00000280607, GPR31, TSC1, CLK4, ENSG00000271220, TIMM17A,
IMMP1L, CPAP, ATXN1L, TPD52L2, RBM38, MIR4729, TOR4A, UGGT1, FDX1, PSMD11, RPS25P3, AC106820.4, FN1, ENSG00000219926, RMI2, APTX, GPR15, CFLAR-AS1, RNA5SP47, CCDC191, REXO2, ENSG00000236751, IPO9-AS1, UBE2T, DCXR,
ENSG00000271784, ENSG00000270084, NAALADL1, CHCT1, TRRAP, CYBC1, TCHP, PPP2R5E, SMC2, TNFAIP2, TRIM33, ENSG00000256681, HILPDA-AS1, DENND1B, CKMT2-AS1, POC5, PARP12, YARS1, C22orf39, SIGLEC17P, CD101-AS1, AC016687.2, SLC37A3, SLC44A4, AC005944.1,
ST3GAL2, GJD3, PPARG, KIF3B, AL162258.2, RPS23P3, OPLAH, RGCC, ENSG00000223653, DMXL1, LOC100131496, HECA, NEIL2, NEDD9, CTC1, LCN12, GBA2, CSTB, AC112484.1, WTAP, CANT1, RNPEP, AGPS, LINC01012, WDR5,
ENSG00000259992, ENSG00000206145, AC124067.4, ENSG00000273654, AP003031.1, DGKA, ATG13, ENSG00000228507, RNU6-1065P, SMPD3, ABHD2, ENSG00000237797, CNTLN, MSL2, CACTIN, FURIN, MIR3143, NACC1, SLC12A8, MRPS18C, ENSG00000182057, ENSG00000239793, AC115619.1, MIF, ENSG00000258777,
AL358472.4, H1-9P, BEAN1-AS1, TIA1, CCHCR1, IL38, TEN1-CDK3, FRAT2, BFAR, ENSG00000280893, SUPT3H, SLC26A1, KRABD3, GPR107, CBX6, SHISA5, KLHL35, HAPSTR1, PSMB6, MIR548A2, ENSG00000254799, UTS2B, PIAS3, POLR1H, AC008875.1,
LOC107985532, RNU2-51P, ENSG00000254860, NAA25, CABYRP1, LAMTOR1, RITA1, AL157888.1, DPEP2, BPHL, TANGO2, MTCO3P12, ENSG00000267740, TAP1, SFT2D2, TRADD, ENSG00000234159, MIR7155, ENSG00000271040, GPRC5B, SPTB, C19orf47, LINC00869, MYORG, ARC,
ARRDC3, SNORA58B, MARCHF10-DT, PARP1, RUNX2, ZNF704, TRNT1, PIH1D1, ARFGEF1-DT, MGAT5, ZBTB26, WASF2, PI4K2A, ENSG00000279979, ZNF3, SMIM29, BICDL2, SAXO6, SLC25A3P1, TCTN1, PPIE, SUCLA2, GDAP1, RPS16, WASHC5,
ZNF284, CNKSR3, ENSG00000235035, ENSG00000237453, RHOF, ENSG00000280194, KPNA4, ABCA11P, AC104123.1, MPO, SCNN1A, USP40, RSBN1L, LOC100996660, FIRRM, DGCR6L, GEMIN7, OS9, C11orf91, CPSF7, SIPA1, ENSG00000261884, AL158151.3, ENSG00000235501, MSTO1,
LINC02173, PHLDA2, IQCH, ST6GALNAC6-1, NIPSNAP3B, SNHG11, CLPB, UBXN8, HSD17B6, TAF3, AC109495.1, VEGFA, SNORD3J, PLEKHF2, EMC1-AS1, NME1, POLR2F-AS1, GINM1, ENSG00000220347, DDX5, CALD1, AC005523.1, HOOK1, AFG1L, PDC,
SLC2A12, NCEH1, MAZ, HAX1, ENSG00000222448, LINC02971, CHCHD7, RHOH, NFIA, AC018607.1, RAB3IL1, ACTN3, IRF6, DOCK6, TSC22D1, NCK1, RIMS3, LINC00896, U2SURP, PSMA5, AC142472.1, SMYD3, ENSG00000245694, ENSG00000249141, EFHD1,
KANSL3, ZBTB42, AZI2, AC008738.1, TRIM6, SLC25A40, SNX20, MELK, ITGB2, ENSG00000271855, RAB5A, DDX41, AC004918.4, ADAMTS7P4, TLR5, FZR1, ADAMTSL4, LINC01089, AC068724.1, VPS28, IGLV2-23, PHACTR2, ADGRG1, SCCPDH, SNHG15,
SDSL, USP12, LOC107986277, POP1, SLC9A5, TRIAP1, ENKD1, LINC01968, BCCIP, TRIM27, MATCAP2, RPS6KB1, CASP9, SQSTM1, ZFAND2A-DT, AC084082.1, MIR3115, MICB, UBR5, LLGL2, SRSF9, ENSG00000250299, ARRDC1-AS1, HOGA1, PDCD2L,
KATNB1, BEGAIN, TMEM123, GAK, ENSG00000224157, SORT1, APOBR, COX6B2, FUT8, MIR4726, ZNF843, RFC2, TMEM100, COX7B2, ENSG00000228601, SEMA4B, DRC9, LINC00870, PROS1, AL162253.1, TIMM23B, MAP4K4, NANOS3, TRIM22, LRSAM1,
MMP11, ENSG00000225511, GOT1L1, AC064836.3, CYB5R1, ENSG00000277583, TNNT2, AC093512.1, HECTD1, ELMO1, CEP135, SLC38A8, MIR4435-2HG, GRM4, GAREM2, PCBP4, SLC25A12, NISCH, PLD1, SLC12A5, ENSG00000229582, ENSG00000120709, NUDT19, VSTM5, RNU6-777P,
RBM12, RHBG, AC129492.2, AC006116.5, CERS6, FKBP9, UBR1, AL442128.2, ENSG00000226819, WEE2-AS1, RUNDC3A, SLC60A2, AC004584.1, S100Z, DIS3, TUFT1, ACADSB, GALK1, ENSG00000230021, USP20, EIF5A, LOC105369728, NIFKP9, ENSG00000158169, MRPL55,
AL158835.2, FHAD1, ENSG00000260766, PDE8A, DPY19L3, RRAGC, TMEM120A, RBM41, MAPK6, STN1, METAP2, AP001107.5, SLTM, PDE4A, AC138811.1, SMARCD1, ENSG00000224565, ARMC5, KILH, ENSG00000275234, CLTCL1, ENSG00000238045, SCHIP1, SLC67A1-AS, DNAI7,
SLU7, ENSG00000213560, ENSG00000248461, CORO7, PLEKHB1, ZNF227, ENSG00000249773, FOXP4-AS1, ENSG00000178636, IFNAR2, APOO, LOC105370921, CKAP2-DT, ITGAE, CLDN7, AC008569.1, ICOS, SDHAP1, FNBP1L, ERCC6L2, ENSG00000225329, AKAP12, AL035045.1, PBXIP1, SLC26A8,
EML1, SENP5, USP37, CCT6B, ENSG00000260235, CFAP141, LSP1, Metazoa_SRP, TNXB, COQ4, KLHL21, RPL18A, CHD4, GMCL1, TMEM11, OPTN, LANCL2, PLK5, DNAJC28, NFYA, ENSG00000275645, LINC01317, ELF3, SLC4A1, HYCC2,
ARAP2, CATSPERZ, RNU6-992P, LINC02843, GNAS, ACTR3, ISY1, ENSG00000063587, GP6, ENSG00000116957, CDV3, TPRG1LP1, SNX25, TRAJ1, FGF22, LCN2, SANBR, MTMR9LP, LOC100271832, IGLV9-49, PPTC7, AKR7A2, ETF1, NSMCE2, LSM14B,
MIRLET7I, AC132872.2, CAMK2N1, ASPG, BCAS2, DEPDC1, EBPL, MKRN2, TRIP10, MIR4659A, DPP3, TTC17, ENSG00000227799, KLHL32, TP73, AD000671.3, MTERF1, TRBV6-5, AC012038.2, ENSG00000231441, CLIC4, CAB39L, AC090506.1, TMEM67, ENSG00000271443,
S100A14, SBF2-AS1, MYO18B, ENSG00000229399, AC093249.2, KLHL26, ENSG00000279616, UTP11, SNHG25, FZD4-DT, CSNK1D, LINC02213, EPHX1, ZDHHC8, ENSG00000279283, TMEM97, SYCE2, SELPLG, DBN1, MTA2, KATNA1, DIS3L-AS1, TTC39A-AS1, ADGRA2, MAP3K8,
MIR4460, TGIF1, UFL1, LINC01124, ODAD4, ZPR1, NCOR1, ENSG00000271741, U2AF1L4, ORC2, WDR59, LINC01433, LOC124905092, CYB5R3, ACAD10, AL031848.1, BORCS5, ACSS2, SLC26A11, TMEM165, TUBB, TBC1D22A, COLEC11, AHSG, RPL23AP5,
CIRSR, CYCS, SNORD84, ELANE, INHBE, RTF2, TYMP, EXOC3, MMP15, TRIM28, SWSAP1, ERC2, LRRC8C-DT, LCA5L, SHBG, MAN2C1, ENSG00000235432, ENSG00000205622, LAMTOR3, ZNF304, SRD5A3-AS1, KDSR, H4C4, AL356017.1, RPL27,
LOC124903670, NTNG1, PEX26, OTUD4, SSH1, FBL, ENSG00000232167, PKLR, DDX39B-AS1, AC010319.3, CLPTM1L, PTGS2, TMEM14C, CTDSPL2, ENSG00000264970, HARS1, ZSCAN16-AS1, FYCO1, GABARAPL1, CCDC47, STRN4, ISOC2, CERS2, SNORA74D, CYB5B,
ANAPC16, FXN, TMED1, DRC8, ATP8B3, CARM1, GNAO1, RIPK1, RIN1, ENSG00000283234, FMC1-LUC7L2, ZNF397, E2F4, SHFL, ELFN1-AS1, TGS1, ENSG00000229862, ZNF33B, CCNC, SNHG16, TMEM14A, WDTC1, CNN3, PTBP1, CEP350,
ENSG00000256500, ENSG00000258082, ENSG00000186184, TAOK3, THRA, TRMT2A, SERPINF1, SLC26A6, RND2, BCAS4, H3P32, VPS29, HORMAD1, ENSG00000259088, HSP90AA1, AC012186.2, RNA5SP474, KRABD1, HLA-DMA, OGFRL1, DUS1L, TPM2, LRCH3, PKN3, GDPGP1,
ENSG00000234425, RN7SL346P, ZNF217, DCHS1, EBI3, ZDHHC24, CLCN3, ID3, LINC01270, SCAMP1-AS1, RNF8, CENPT, GAA, COQ8B, LINC02609, INIP, AP006621.4, CLU, ADAP1, ZNF600, AC019254.1, PPP3CA-DT, ZMIZ1-AS1, USP46-DT, DNAJC11,
HCG25, CLEC16A, MRPL16, NAP1L4, PKNOX1, LINC02882, H2AC9P, ARHGEF2, ARL4A, ENSG00000248092, NUBP1, DHODH, SMIM20, ENSG00000234494, ZNF790-AS1, AKIRIN2, DDX11, LOC100506235, ELOVL1, GORAB, SMG8, ZNRF3, REXO4, SENP8, TTC22,
CCZ1P1, TNIP1, MIR4780, CAV2, EPS8L1, DNM2, TP53TG5, FPGS, DIAPH3, WIPF2, PPP1R16B, DHTKD1, TNRC6C, AC118658.1, TTLL11, C2-AS1, GOLGA7, ENSG00000237945, NRIP1, LRRC74B, AC023128.1, AC091979.2, CCR7, ZNF341, AP006287.2,
ASPSCR1, MRFAP1L1, MICAL3, ENSG00000229421, SEMA4C, GALNT10, ENSG00000267532, ENSG00000247844, AP005482.2, OSBPL9, BROX, TXNDC15, SCAP, AC099329.2, SNRPD1, CREB3, MAPT, AHSP, SPAG9, PLAT, BCAN, KCNQ1, FBXO11, ERCC2, ENSG00000277447,
UBE2D3, AC079801.1, AL157813.1, CLIP1, ENSG00000267426, DHX57, PMS2CL, FAM3C, PPP1R1C, CTCF, MAVS, SEC1P, UBTD2, TNFRSF21, CNPPD1, ENSG00000251215, JADE2, DCTN4, ZDHHC20, TMEM94, ENSG00000279401, ENSG00000234636, DDX19A, GADD45A, ZNF652,
SMARCC2, AC011461.1, RN7SL521P, RPS27, DIXDC1, SNHG20, MED18, ZNF263, VGLL4, WDR77, RNU6-822P, ENPP3, PRMT6, NREP, PGS1, AC009053.2, PMVK, TAFA4, MARCHF2, CALU, EIF4A2, DPP9, SYT5, STRADA, IQCE,
RBM34, SLC17A5, AP4S1, AGK, METTL2B, JRK, PIM3, LRRC28, KBTBD3, PHAF1, KLF2, ENSG00000267764, RAI14, MYL12A, HIVEP1, ENSG00000257135, NAA35, ZNF747-DT, TRANK1, GRAMD4, ENSG00000225082, TTC3, EXOSC10, INPP5E, SNAI3-AS1,
KCTD10, EXOSC3, ENSG00000267676, PRRG2, ZRANB2, TAF13, ERCC6L2-AS1, HOXC13-AS, RNH1, UBE2H, SPDL1, THAP3, ATPAF1, AC008403.3, AC103563.2, IFT140, STYXL1, SLC25A18, LOC107984948, LZTR1, AC243585.2, ENSG00000264772, DYNC2H1, ENSG00000203497, IER3,
ESPN, RFFL, RPS3P3, ENSG00000232546, ZBTB18, ENSG00000257839, KIF5A, ID1, SSH3, UPF1, PPP2R1B, PCCB, AXIN2, ENSG00000258300, GTPBP3, PPP1R3E, EFNA1, EEF1AKMT3, VSIG10, CERS5, RNF220, KCNMB3, EDRF1-DT, COX7BP4, LOC105373496,
LOC124906002, MAST4, KIFC3, PAXIP1, RN7SL832P, ZSCAN31, PEX13, ENSG00000264138, SETD1A, IMPACT, AC005332.7, CBLB, EMSY-DT, ENSG00000229511, RNPEPL1, ARPC5, AC110285.5, VANGL1, HNF1A-AS1, NRBF2, ADK, AC120024.1, DENND6A, CXXC5-AS1, SYNRG,
AL157904.1, FAM167B, PALM3, FYN, TUBB3, AP1G2, ADISSP, ARF1, ENSG00000004866, ATP2B3, SEMA3A, PDIA2, RN7SKP98, LPP-AS2, FANCI, CCT7, GPRIN1, ATP5MC2, KRI1, AC073957.1, ENSG00000245059, PRELID3BP5, HINT3, UBALD2, LFNG,
ARMC12, SNX11, MIR3913-2, SERPINH1, NUDT8, MIR202HG, ENSG00000249006, RNA5SP275, AC008652.1, ISYNA1, SLC7A7, FAM194C, ENSG00000151067, P4HA3, MTNAP1, PSMB3, TXNDC12, ENSG00000273340, PRR12, RNU7-41P, TMBIM1, PSMD5, ENSG00000276141, LINC02884, MPLKIP,
FAF1, NOD1, BLOC1S5, LOC100507336, PIGH, TTC9C, DVL3, TEX9, RIMKLB, ENSG00000105889, SLC25A23, SUPT5H, SIRT6, CCND3, LENG9, AL118558.3, ELP4, HOXB7, AC111170.2, COX17, SMURF2, HNRNPR, IARS1, ENSG00000232518, ZFTRAF1,
AL356414.1, ENSG00000255730, ATP2B4, AC026726.1, EXTL2, RNU6-280P, OARD1, RN7SL677P, TTC9B, TOR1A, GDPD4, ATF3, ENSG00000275372, GSS, MADD, HNRNPA1, FTCDNL1, ATXN2L, LOC124900339, HSD11B1L, ZNF714, AC133550.3, RHBDD1, RACK1, ZNF335,
MORF4L2, TYRO3, CA9, ZNF225-AS1, SPICE1, PDXK, LMTK3, REEP5, HDDC2, CTBP1, DND1, AC012456.2, LINC02643, TLCD1, VASH2, C19orf84, AC007879.4, CDC14A, KCNS3, AC073896.4, ENSG00000279599, Z95114.4, AIG1, CTTNBP2NL, GK5,
OSBPL8, SERPINB9, POLB, TTC4, HLA-A, ANKRD33, MIR5696, DENND2D, ENSG00000277859, MROH6, ZNF282, VSIG2, SDHAP2, TNPO2, MECP2, HMGA1, LINC02851, TAF8, MACROH2A1, OAZ1, TMEM222, SDCBP2-AS1, KCNK1, CEACAM16, SH2B1,
PRRX1, POFUT4, ARPC3, RPL4, DOCK2, MPP1, NABP1, REXO5, COX14, ENSG00000251131, SLC7A11, PELATON, RAB11A, STK3, FKBP1B, RNU6-90P, NELFA, SPATA24, CBFB, PLAGL2, COQ7-DT, NDUFB3, GPHA2, SPATA2L, TRIM59,
KIAA1191, RPL26, MIRLET7IHG, LCA5, CRADD, MSH6, CLBA1, HNRNPUL2-BSCL2, LIFR, COPS4, IGF2BP2, ENSG00000260565, TMEM79, CCDC57, RPL13AP27, ARHGAP24, DCAF8, SLC17A3, ZC3H4, ENSG00000231856, APEH, CYB561D2, RPL35A, DNAJC14, MOB1B,
FBF1, MIR6790, HSPA4L, MIR760, IQGAP3, TMA16, CDC14B, AC008662.1, RNU6-488P, CMBL, GRK4, PFN1, ENSG00000170919, ZNF514, PLAUR, ZNF343, GTF2E2, Vault, USP22, ERMARD, CHIAP1, SNHG33, ATL3, KTN1, TFRC,
VAC14, ISCA2, ALDH9A1, CTSB, KLK2, PTGER4, ARFRP1, HIBADH, TMEM107, IKBKE, CUL4B, RNU6-176P, CDK8, FAM133B, MIR762HG, CHMP3, ITGB4, VPS16, ANO8, AC008763.1, SLC5A11, LRIG1, LDLRAD4, AC004917.1, MIR7-3,
AC104961.1, CCNI, NCSTN, AP001025.1, ATL2, SEC61G, BALR6, MALAT1, ENSG00000225173, SPINT1, SCO1, ELP3, ENSG00000228638, ZNHIT6, MED14, AC007497.1, NCOA5, DNAJC7, PDCL, CHKA, TMEM134, LOC105375523, GPHRA, MIR1289-1, SPEN,
PLA2G6, TBC1D5, ARHGAP19, AREG, GP2, GLE1, SOAT1, EPS15, MTHFD2, TALDO1, ENSG00000213157, ZNF593, PRIM2, RAD1, ZNF660, PRKAB1, GNAZ, ZNF708, ENSG00000252139, CCDC91, AL359317.1, IGLV6-57, AL033528.2, LNCATV, GNAL,
USE1, RNU6-1237P, ENSG00000264538, ENSG00000233877, LINC01250, AC084864.1, B4GAT1-DT, RNU5B-4P, SCAND3, RNA5SP361, SNX2, ZNF692-DT, YIF1B, CHMP2A, ENSG00000272162, SLC30A7, TULP4, NOPCHAP1, WDR19, STAT6, RNA5SP48, ZNF548, CRISP1, RPL37A-DT, RBL2,
WDHD1, MRPL52, LBH, AK4, CFAP45, ST20-MTHFS, TFEB, CDNF, TOR1AIP1, TRAPPC1, SCGB2A1, B4GAT1, DIDO1, RAB11B, DEPDC7, ASGR1, MYO15B, MASP2, PPP5C, ENSG00000158747, RELT, AQP6, AC073314.1, CNTN6, TMCO1,
CAMSAP2, CTSZ, NT5DC3, ITPR1, ENSG00000260479, TRMT112, SLC2A1-DT, MME, ITGA3, MRPL18, ENSG00000205464, AL137802.1, RGS3, CEP57L1, PSRC1, SCAMP1, CRYGS, EMC8, PTPRR, MARCHF8, ZNF443, TMEM63A, TBK1, HNRNPL, B4GALT6,
WDR46, FAT1, CDYL-AS1, ENSG00000213228, TIMM21, PLEKHF1, RIC8A, ERCC1, ZNHIT2, LRRC8E, MIR6853, MAPK1IP1L, FIRRE, ENSG00000279604, ENSG00000232504, TBATA, LINC01260, CNPY3, UBAP2, AP001160.2, ENSG00000139323, ADRB3, ERI3-IT1, DCAF10, ENSG00000227141,
N4BP1, WLS, SKAP1-AS2, PTRHD1, ANKRD24, CIPC, TXNRD1, UBE2R2, AC021087.4, SART3, ECPAS, ENSG00000283299, MT-TQ, CRY2, ENSG00000273062, UBE2D2, AL160006.1, AL034374.1, ENSG00000272888, EHBP1L1, TMEM263, AC008764.6, RFC4, PGGHG, SLC25A6,
MEGF6, SLCO4A1, ELOC, ANXA3, PPT1, ENSG00000279368, DYM-AS1, CD79A, CROCC, AL392086.1, SERPING1, STIM1, CDKN2B, MRPL24, BHLHA15, AKAP1-DT, MRGPRE, FAM168B, GPR166P, GSE1, EIF2B2, LINC00886, LZTS3, CMTM4, HAVCR1,
TM9SF4, RPRD2, AC079384.1, GRK7, TYW2, AL365255.1, ENSG00000180385, LINC00339, ZNF385B, AC004771.3, MIMS2, SPECC1L-ADORA2A, WWTR1, ENSG00000250409, ARAP1, PCBP2, SNORD46, ERCC4, CYB561, RNU6-560P, SULF2, MKRN1, RAB5IF, ENSG00000232874, GSTZ1,
ARHGEF39, CAPN1-AS1, ASS1, ENSG00000276302, COL11A1, CCDC71, SNORA16A, PTGDS, MIR4437, CCDC120, RPL17-C18orf32, TMEM160, DNAL1, ANKRD54, SLC16A1, CNKSR1, SRC, CEP295NL, IQCC, FRG1CP, CFAP276, AC104534.1, ZBTB5, BIRC3, COL9A3,
SPG21, ENSG00000198948, POLR2H, PTPN4, CENPO, NPRL2, EML4, ENSG00000267047, HIP1, AC145207.1, ENSG00000221031, LEMD1, RCAN3, SH2D5, PHF10, RFXANK, HPS1, GDPD5, SCG2, PRPF38A, ARAF, SLC7A6, MED13L, NDUFA3, NSMCE1-DT,
ENSG00000283228, SLC44A2, EPB41, TSPAN14, CPEB1-AS1, ZFP41, MIR4492, SLC7A4, MRTFA, MECOM, H2AC10P, ZDHHC5, MALT1, OCIAD1, UBR3, NKD1, TLK2, TFAP4, ATP2A1-AS1, AC090948.1, FZD4, SH2B2, ENSG00000277971, FANCA, MIR3142HG,
COL26A1, MIR30A, GSDMA, G6PC2, HDAC7, TNFRSF1B, QRICH1, ST6GALNAC6, AC093382.1, ADAM7-AS2, ENSG00000257921, MYH9-DT, MORC2, ENSG00000233304, AGAP3, RCN2, STOML2, DAXX, DNAAF10, HESX1, PRUNE1, AC003009.1, ZNF703, UBE2V2, DEDD2,
PPP3R1, MIR5092, PRKCQ, LYRM1, TMEM167B, TMEM127, FXYD7, LGALS9, PTK7, FH, AF129075.2, PDCD1, NUMA1, AC009148.1, LINC02652, MANBAL, MED15, ODR4, HBS1L, CXCL3, HAPLN3, ENSG00000267185, TEAD3, BRPF3, GRHPR,
MYO9A, PTGES2, ENSG00000237298, TUT1, KLHL6-AS1, ENSG00000233937, LDLR, RTN4, RAVER2, GAN, LINC02909, XYLB, LOC105370941, ZNF552, RNU6-927P, LINC02288, EEIG1, ZKSCAN2, KIAA0586, TICAM2, PPP4R3B, ENSG00000258829, TMEM213, CHMP1A, DYNC1LI1,
LOC105376292, SBF1, PCBD1, ANKRD1, PDE6G, TNFRSF19, SEMA4F, PUS10, PTDSS2, KAT2B, ENSG00000196295, TRIM69, SRP14, MFAP2, ENSG00000267059, PRTN3, MCCC2, OSBPL3, ANKEF1, PRRC2B, ENSG00000279650, ANGEL2, NICOL1, TRAJ34, STAM2,
CRTC2, AC007216.2, ORC4, SPSB1, NQO1, RERE, PPIL3, CLTA, AC123595.1, ENSG00000236930, HSPG2, DRAXIN, SLC52A2, HAUS4, POU6F2, PREB, ZNF19, NAA80, CLDND2, CEPT1, THAP2, CRYAB, DCTN1, TPM3, AQR,
LARS1, AFMID, MAPK9, ENSG00000227959, CIB4, DAPK3, BSDC1, AC108058.1, MRPS12, LINC00523, SOCS3, C8G, CT62, EFHC1, PHF14, CD24, SLC4A11, TRIM59-IFT80, PSD4, LTO1, IFT46, EPAS1, ARHGEF17-AS1, PPP6R2, RAP1GAP,
ENSG00000240524, ZNF589, MSANTD3, EDEM1, BRAT1, COL9A2, MPRIP, PKD2L2, PRPF31, PRAME, ZNF768, ESPL1, AC087289.1, RNU4-2, ZBTB45, FAM76A, RAB27A, ENSG00000211673, LOC124905119, TTLL6, PAQR3, LINC01671, JMJD4, TIMM23, CCDC69,
ADORA2A, EGR2, FUBP1, RETSAT, INTS5, LEPROT, ENSG00000272104, CARD8, TTLL12, PCGF1, DPCD, GLUD1P3, PLLP, LPP, ROM1, MIR6813, ENSG00000259424, ENSG00000271086, ELL, AMD1, P4HA1, C2orf72, RPS11, PRRC2C, MFN1,
ADM2, SLC9A8, GATA2, ADAMTS10, AP1S1, PPCDC, COMMD2, AL020996.1, DTX4, NDE1, TMEM230, DAO, ANKRD52, PPFIA1, MDH2, LENEP, SENP1, ENSG00000232947, LINC02015, TRUB2, MIER2, MLEC, ENSG00000271361, ENSG00000263884, AL360169.2,
DNAH11, ARID3C, CACNA1A, ENSG00000233583, RNU6-946P, ANP32E, HECTD3, RABEP1, LINC00881, RPL3, SNORD43, SLC37A4, LRRC8C, ENSG00000259637, NLE1, SLC39A9, ACOX2, FPR2, S100A11, LINC01778, GART, UBE4B, SPTBN2, SLC7A6OS, ANKFN1,
ERAL1, TLR1, TMEM52, LRFN3, CAP1, ZNF292, CAPN5, AC005625.1, LINC02331, MAN1B1, PAEPP1, CEP68, MGAT4A, SLC29A1, ARRB1, RBIS, SCARB1, COX5A, FBXW4, AL158211.4, IFT56, AGBL2, AL592071.1, NUF2, RIGI,
SLC6A4, DNAJC12, GOLGA2, SPARC, ENSG00000224110, SGCB, TRIM45, RPL37A, HNRNPD, TMTC3, POLR2D, GCHFR, CACNB1, PRRT2, PCK2, PRP4K, FBXO5, AC012506.2, ENSG00000255236, RN7SL40P, GPR161, AC078777.1, DNA2, NEMF, FAH,
MYRF-AS1, CHAF1A, AC011473.2, TET2, VPS35, TRAIP, FMC1, PPIL4, FAM229A, SERINC4, PPP1R1A, LPIN2, CHD1, FHIP2B, RAD50, TIPRL, ITSN2, ENSG00000245750, DHRS3, ENSG00000249572, ALG11, PCOLCE-AS1, RAD51C, CEBPE, ENSG00000144455,
RPS14, HIF1AN, PLAGL1, ENSG00000156273, SF3A1, FXYD5, SLC35A1, VDAC1, B4GALT5, SNIP1, TAB2, RNU7-55P, LINC01635, HTR6, AC069209.1, POLR3F, AC022146.2, ZMAT5, ENSG00000226435, CDC73, MEIS2, ITPKA, FGD6, DTNA, MARCHF5,
SAPCD2, RAD18, RNU6-114P, AMN1, IFI30, ENSG00000273049, MBD3, TPP2, TIMELESS, PITPNM1, TNFRSF14, INTS6-AS1, AC026191.1, DDX23, ENSG00000204003, NATD1, ARRDC2, GPR146, HMCN2, SNX22, ACTB, DCAF7, R3HDML-AS1, HYAL3, DDX11L2,
ARHGAP10, LRWD1, LOC105374171, KIF11, EEFSEC, MED23, PTER, TRAF4, TBKBP1, RHBDL1, ST6GALNAC1, PCSK4, LOC100289091, AC016700.3, AL360012.1, IRX3, H4P1, HOXC9, ENSG00000223428, CD300A, RNU6-446P, ENSG00000111850, NRM, AC005632.3, CCDC43,
SDHAF2, KLHL8, LINC03084, RNF14, AC084125.1, LRP1, DOP1A, AL356055.1, SH2D3C, NEIL1, ENSG00000269014, H3C9P, UTP3, KICS2, FKTN, VAMP4, ENSG00000271536, ASXL1, ULK1, RND1, LLGL1, IP6K2, ENSG00000267591, LSM8, RNF43,
RPL7AP74, ENSG00000241350, ENSG00000253415, INHA, MYCL, PLEKHM2, VPS72, CABIN1, WDR70, CRHR2, SYNGAP1, MEAF6, ARL14EP, TMEM217, HLTF-AS1, ENSG00000231294, HBB, FOCAD-AS1, SH3BP2, SBK1, LINC01342, SSH2, PJA2, LINC00473, ENSG00000283143,
MAT2A, ANKRD36, DLEC1, LATS2, SNAP29, MISFA, CFLAR, GPR6, AC104389.2, CAD, RNU6-658P, PRR29-AS1, GRASLND, SLC25A22, STAG3L5P, ENSG00000231566, AC145285.2, SLC25A21, ENSG00000260714, ENSG00000233851, AC007637.1, ENSG00000223433, ENSG00000227398, ENSG00000267140, BX255925.1,
LINC01843, SGSM2, HBEGF, ENSG00000279693, POMP, ASTN2, HMGCL, TIRAP-AS1, ABR, ADIPOR1, SRP9, MICOS13, RNU11, RNU6-1104P, NIF3L1, ENSG00000248145, PRSS27, ZSCAN25, CASP4, NVL, ZFAND2A, RNU6-929P, TDRD3, MIR378D2HG, INKA2-AS1
